Organism: Homo sapiens
Source: Orphanet rare diseases and associated genes

Associated genes (1):
- SLC16A1 (solute carrier family 16 member 1): disease-causing germline mutation(s) (loss of function), PMID:25390740

Disease: Ketoacidosis due to monocarboxylate transporter-1 deficiency
A rare disorder of ketone body transport characterized by recurrent episodes of ketoacidosis provoked by fasting or infections in the first years of life. The episodes are typically preceded by poor feeding and vomiting and are associated with dehydration, in severe cases also with decreased consciousness and insufficient respiratory drive. Hypoglycemia is observed only infrequently. Patients with homozygous mutations tend to present at a younger age, have more profound ketoacidosis, and may show mild to moderate developmental delay in addition.
Identifier: ORPHA:438075
Parent terms: is a Disorder of keton body transport
